Set: Nasopharyngeal Carcinoma
Species: Homo sapiens
Database: Enrichr library GeDiPNet 2023
Set type: genes associated with a disease
Resource: http://gedipnet.bicnirrh.res.in/

Genes (109):
TP53, PIK3CA, ARID5B, PSCA, CCND1, LINC01496, ALDH2, RTEL1-TNFRSF6B, ITGA9, KRAS, PLA2G6, RAD51B, ZNF230, PHLDB1, PTCSC2, MIR346, MST1R, ADH1B, COL1A1, GABBR1, ACOXL, CDK10, EMBP1, IKZF1, RNF146,
ETF1P1, HLA-B, MSMB, AFG3L1P, NBAT1, GRAMD1B, LINC02571, NR5A2, BAP1, COLCA1, MMP2, CDH1, PADI6, FGFR2, MECOM, LSP1, FKRP, BARD1, TYR, SMAD7, SLC22A3, CASC8, ERBB2, MTAP, PTEN,
LINC02143, POLR1HASP, CCDC26, TNFRSF19, RHPN2, TNRC6B, AKT2, POU5F1B, JRK, OSGIN1, STAMBPL1, APOM, CDKN2A, CSTA, HNF1B, SYNE1, POU2AF3, HYKK, LINC01416, PDLIM5, FARP2, ARID1A, THADA, BAK1, CLPTM1L,
MLYCD, EEFSEC, DRAIC, MIR4435-2HG, LMTK2, PRKD2, COX7B2, CASC15, CHRNA3, EHBP1, IRF4, SPINT2, ABO, PRNCR1, ERBB3, HLA-A, KITLG, CASC16, SOD2, SP140, MAP1LC3B2, PCAT1, ACTA2, CLCN3, PIGU,
CTBP2, ERCC1, RTEL1, MT1A, CDKN2B-AS1, CCAT2, GGNBP1, CASC19, CASC11
